Organism: Mus musculus
Source: Gene Ontology annotations
Aspect: biological process
Evidence codes: IDA direct assay; IEA electronic annotation; IMP mutant phenotype; ISO sequence orthology

Genes annotated directly (7):
- Abca7 (ATP-binding cassette, sub-family A member 7): involved in, IMP (part of phagocytosis) PMID:23467355
- Apoe (apolipoprotein E): involved in, IMP PMID:14741101
- Il4 (interleukin 4): involved in, IDA (occurs in microglial cell; has input ComplexPortal:CPX-1139; part of positive regulation of aggrephagy; occurs in microglial cell; has input ComplexPortal:CPX-1107) PMID:18941241; ISO; IEA
- Lrp1 (low density lipoprotein receptor-related protein 1): involved in, IMP (occurs in brain microvascular endothelial cell) PMID:26619118
- Rock1 (Rho-associated coiled-coil containing protein kinase 1): involved in, IEA; ISO
- Trem2 (triggering receptor expressed on myeloid cells 2): involved in, IMP (occurs in brain; occurs in microglial cell) PMID:26949937; IMP PMID:28802038; IMP (occurs in dentate gyrus of hippocampal formation) PMID:30617257; IMP (occurs in frontal cortex) PMID:31235932; 2 more
- Ttpa (tocopherol (alpha) transfer protein): acts upstream of or within, IMP (has input Ide) PMID:26637123

GO term: positive regulation of amyloid-beta clearance
Any process that activates or increases the frequency, rate or extent of amyloid-beta clearance.
Identifier: GO:1900223
Synonyms: positive regulation of beta-amyloid clearance; up regulation of beta-amyloid clearance; up-regulation of beta-amyloid clearance; upregulation of beta-amyloid clearance
Parent terms: is a positive regulation of multicellular organismal process; is a regulation of amyloid-beta clearance
Regulates: positively regulates amyloid-beta clearance
